# ZNF75A (zinc finger protein 75A)

Organism: Homo sapiens
Source: ChEA3 tissue library, lymphatic
Content: genes co-expressed with the factor in samples of this tissue

Co-expressed genes (300):
ADCY9, AC010904.1, RPS3AP52, FKRP, ZNF638, ARGFX, WDR31, S1PR3, RP11-494M8.1, ARGFXP1, MAPK9, GPX1P2, DACT3, RP3-486D24.1, RPS2P35, RP3-375P9.2, AC074121.4, RP11-419M24.5, RP11-568J23.1, PTMAP3, RP4-595K12.1, BLCAP, COA5, RPL7AP58, MTRNR2L3,
RPS10P28, VDAC1P5, RPL29P33, RP11-941H19.2, AC004129.9, RP11-159H22.1, RPS6P22, RPS26P54, H4C16, KCNMB4, PLCD4, RP11-200A13.2, RP11-342F17.1, RPS10P27, EEF1A1P11, RP5-964H19.2, SLC4A8, RPL23AP75, RP11-416L21.1, ATP5F1AP2, RP11-344N17.9, DSTNP4, RPL35AP35, RPL21P111, RPL29P7,
RP11-552E4.5, TPT1P5, RPL7L1, CTD-2033A16.2, RPS18P6, RP11-561B11.1, UBA52P7, ABCB10P4, FABP5P2, RP11-536P16.5, RPS4XP8, RPL35AP33, RP11-490H24.5, SPTLC1P5, RPL13AP23, RP11-8J23.1, RP11-235G24.2, RPS4XP2, AK6P1, EIF4BP3, EEF1A1P33, AF196972.4, GAPDHP25, RPL31P49, RPL9P18,
RP4-706A16.3, RPL21P1, RPS3AP25, RPL7P10, NPM1P31, XRCC6P4, TPM3P4, RP11-84H6.1, RPL21P9, WDR74, MRPS21P1, RPL7P44, AC093698.1, RPS2P4, RPL4P2, RP11-256K7.1, RPL21P134, RP11-297L17.6, RPL23AP71, ADAM5, RPS11P7, RP11-462L8.2, RPL7AP34, CCT7P1, RP11-534L20.4,
PLEKHJ1, SETSIP, RP11-3K16.1, RP11-533F5.2, TNPO1P3, OSBPL9P1, CTNNA1P1, RPL7P12, HECW2, EEF1A1P29, RPL19P21, EIF4A1P7, RP4-614C10.3, SEPHS1P4, RP11-501C14.9, RP11-133K1.1, AGPAT5P1, FDPSP1, RP11-420J11.1, RPL29P3, RPL12P6, AC009414.1, YBX1P6, NIPA2P5, RP11-392P7.1,
CTD-2319I12.3, RPSAP19, DDX19A, AC079834.1, PGAM4, RP11-685B14.1, RPL17P41, RPL7AP7, AC109815.2, RP11-745A24.2, RP1-40G4P.1, EEF1A1P22, RP11-752G15.4, CTD-2161E19.1, RPL12P35, ANXA2P2, AC003080.4, AC098614.3, KRT8P44, AP000436.4, RP11-7D5.2, RPS18P12, RPL12P17, RPL14P3, DDB1,
ARHGAP18, NR5A2, GS1-44D20.1, EEF1A1P17, HNRNPA1P30, PRELID3BP10, AC019178.2, MEPE, RP11-516A11.1, RPS26P56, RPL10AP2, RPSAP2, RPL7P26, RPL12P32, RPSAP29, RPS3AP44, RPSAP15, ABCB10P1, CTSLP4, TSEN15P1, RP11-93L14.1, RBMXP1, KRT18P16, RNASEH1P1, AACS,
XRCC6P2, RPL23P2, RP11-104D3.2, SETP14, RPL7P20, HNRNPCL4, AC093107.7, POLR3A, EEF1A1P19, AC009518.2, CCT7P2, GLTPP1, EEF1A1P13, AC012493.1, RPL12P33, RP11-757O6.4, RPL13P, RPSAP49, KIAA0586, RPL21P126, RPS15AP12, RP11-320A16.1, EXOC5P1, RPL7P15, CTD-2272G21.2,
EEF1A1P4, EEF1A1P12, AC006539.2, RPL10AP5, RPL21P108, NPM1P9, RP11-820I16.2, RP11-175P19.2, RP11-359H18.2, PSMB7P1, AC009245.3, OSBPL9P3, RP11-23F23.3, HMGB1P26, RP11-146N23.1, EEF1A1P38, RPSAP61, KRT18P68, AC004692.5, PHB1P11, RP1-258N20.3, EEF1A1P25, RPS3P6, CYCSP45, PSMC1P10,
CASP3P1, HMGB1P13, CCL23, THUMPD1P1, SUB1P3, ARL6IP1P2, RP11-47A17.2, RP11-887P2.3, SLC25A51P2, TUBB8P11, RP1-292B18.1, RPS4XP11, RP11-956J14.2, KDR, RP5-1106E3.1, EEF1A1P24, RPL3P9, EEF1A1P20, RPSAP69, CTD-2090I13.3, GAPDHP38, RP11-14K2.1, DDX6P1, HSPD1P9, SPP1,
RPS7P10, RP11-561O4.1, ISCA1P6, AC002069.5, EEF1A1P8, SETP8, RPL30P14, VDAC1P7, IPO8P1, ATP11C, RP11-14C10.2, RP11-761B3.1, RPL35P1, RPL5P3, CTNNA3, RP11-302I18.1, ST13P5, PRELID3BP1, DBP, CTD-2026G22.1, CTD-2012B7.1, TNPO1, BTBD10P1, EIF2S2P2, DYNLL1P7,
RPSAP5, CALCRL, ELOCP32, RP11-592N21.1, RP11-403D15.1, RP11-753E22.3, EIF4BP6, RP11-791G16.4, TAF1D, RP11-481A20.8, RP11-522B15.1, RPL7AP66, RPSAP4, EIF3LP2, RP11-53I6.1, CTD-2063L20.1, RP11-621H8.2, RP11-248J23.5, NPM1P18, LDHAP5, CTSLP1, AMD1P2, RBM17P3, RP11-219I21.1, AC010492.5
